Relations of Homo sapiens KIR3DP1 in curated interaction databases, through Pathway Commons

KIR3DP1 interacts with KIR2DL1 (BioGRID) [PMID 33961781]; KIR2DS2 (BioGRID) [PMID 26186194, 28514442, 33961781]; KIR2DS5 (BioGRID) [PMID 33961781].